GO term: S-(hydroxymethyl)glutathione dehydrogenase (NADP+) activity
Species: Sus scrofa
Database: Gene Ontology annotations
Description: Catalysis of the reaction: S-(hydroxymethyl)glutathione + NADP+ = S-formylglutathione + NADPH + H+.
Identifier: GO:0106321
Parent terms: is a S-(hydroxymethyl)glutathione dehydrogenase [NAD(P)+] activity
Aspect: molecular function
Evidence codes: IEA electronic annotation

Genes annotated directly (1):
- ADH5 (alcohol dehydrogenase 5 (class III), chi polypeptide): enables, IEA
